microRNA set: Spin1
Species: Mus musculus
Database: miEAA, miRTarBase mature

microRNAs (2):
mmu-miR-181a-5p mmu-miR-362-5p
